Organism: Mus musculus
Source: Enrichr library MGI Mammalian Phenotype 2017
Set type: genes associated with a phenotype

Genes (58):
Mir146 Il27ra Scarb1 Tnfaip8 Pomc Mefv Ramp1 Mep1a Sh3bp2 Ifngr1 Il10 Stx11 Tbk1 Crh Sod1 Thbd Foxp3 Ctsc Inpp5d Ncoa3 Smpdl3b Nlrc3 Dusp1 Flt3 Ptpn6
Nlrp3 Arrb2 Stk38 Lyn Lif Irf1 Lat2 Procr Ldlr Ash1l Wwp2 Mir122 Ifng Cav1 Mc4r Trp53 Tlr4 Trafd1 Adora2b Il6st Nfe2l2 Nckap1l Fos Lepr Sirt3
Bag4 Usp18 Ing4 Lrrc4c Cxcr2 Pcsk1 Itgb2 Rab27a

Set: MP:0008596 increased circulating interleukin-6 level
